Organism: Homo sapiens
Source: Harmonizome dataset GeneRIF Biological Term Annotations
Set type: biological term
Association: gene-biological term associations from literature-supported statements describing functions of genes
Measurement: association by literature curation

Genes (35):
ACP3, CCL18, CHIT1, CTLA4, CTSK, CYBA, CYBB, DECR1, DLL4, ECE1, EDN1, HLA-DRB1, HMOX1, HPS4, IDO1, IL17A, IL1B, JUP, KMT2A, MECOM, NCF1, NCF1C, NCF2, NCF4, NOD2,
NOX1, NOX5, PRDM16, PRF1, RAG1, SETBP1, STAT1, TMF1, TNF, TNFSF13B

Set: granulomatous
